# C3HC4-type RING finger domain binding (GO:0055131)

Organism: Rattus norvegicus
Source: miEAA, GO Annotations indirect mature

microRNAs (1):
rno-miR-17-5p
